# Primitive reflex

Organism: Homo sapiens
Source: DisGeNET, all sources
Class: Finding

Score 0.1 to 0.3 (14):
- DNMT1 (DNA methyltransferase 1)
- GM2A (ganglioside GM2 activator)
- HADHA (hydroxyacyl-CoA dehydrogenase trifunctional multienzyme complex subunit alpha)
- HADHB (hydroxyacyl-CoA dehydrogenase trifunctional multienzyme complex subunit beta)
- MAPT (microtubule associated protein tau)
- PSEN1 (presenilin 1)
- ALDH18A1 (aldehyde dehydrogenase 18 family member A1)
- ST3GAL3 (ST3 beta-galactoside alpha-2,3-sialyltransferase 3)
- TYROBP (transmembrane immune signaling adaptor TYROBP)
- CTSF (cathepsin F)
- DPM2 (dolichyl-phosphate mannosyltransferase subunit 2, regulatory)
- SPG21 (SPG21 abhydrolase domain containing, maspardin)
- JPH3 (junctophilin 3)
- PIEZO2 (piezo type mechanosensitive ion channel component 2)

UMLS: C0422895
